Gene set: amino acid metabolic process
Species: Homo sapiens
Database: Harmonizome dataset GO Biological Process Annotations 2025
Link: http://amigo.geneontology.org/amigo/term/GO:0006520
Set type: biological process
Association: gene-biological process associations from curated gene annotations
Measurement: association by literature curation

Genes (26):
- PM20D1 (peptidase M20 domain containing 1)
- PRNP (prion protein (Kanno blood group))
- BCKDK (branched chain keto acid dehydrogenase kinase)
- CARNMT1 (carnosine N-methyltransferase 1)
- ACCSL (1-aminocyclopropane-1-carboxylate synthase homolog (inactive) like)
- IL4I1 (interleukin 4 induced 1)
- SLC16A2 (solute carrier family 16 member 2)
- KYAT3 (kynurenine aminotransferase 3)
- ETFA (electron transfer flavoprotein subunit alpha)
- GCAT (glycine C-acetyltransferase)
- PCCA (propionyl-CoA carboxylase subunit alpha)
- GGT5 (gamma-glutamyltransferase 5)
- SCLY (selenocysteine lyase)
- GGT1 (gamma-glutamyltransferase 1)
- PTS (6-pyruvoyltetrahydropterin synthase)
- PCCB (propionyl-CoA carboxylase subunit beta)
- GLS2 (glutaminase 2)
- ETFB (electron transfer flavoprotein subunit beta)
- PEPD (peptidase D)
- CTNS (cystinosin, lysosomal cystine transporter)
- DIDO1 (death inducer-obliterator 1)
- QDPR (quinoid dihydropteridine reductase)
- ACCS (1-aminocyclopropane-1-carboxylate synthase homolog (inactive))
- PAH (phenylalanine hydroxylase)
- AADAT (aminoadipate aminotransferase)
- BPHL (biphenyl hydrolase like)
